SOX17 (SRY-box transcription factor 17)
Homo sapiens, TFLink, small-scale evidence

Targets (6):
- CSNK1A1 (casein kinase 1 alpha 1): chromatin immunoprecipitation assay, inferred by curator [GTRD, TRRUST]; PMID 29087512, 24407731, 27924024
- FN1 (fibronectin 1): inferred by curator [TRRUST]; PMID 29087512, 24407731
- HNF4A (hepatocyte nuclear factor 4 alpha): inferred by curator [TRRUST]; PMID 22068426, 29087512
- MACC1 (MET transcriptional regulator MACC1): inferred by curator [TRRUST]; PMID 29087512, 24407731
- NFAT5 (nuclear factor of activated T cells 5): inferred by curator [TRRUST]; PMID 29087512, 24407731
- SERBP1 (SERPINE1 mRNA binding protein 1): chromatin immunoprecipitation assay, inferred by curator [GTRD, TRRUST]; PMID 29087512, 24407731, 27924024
